distal arthrogryposis
Homo sapiens, Rat Genome Database disease ontology annotations

A muscle tissue disease characterized by congenital joint contractures of hand and feet.

Identifier: DOID:0050646
Synonyms: distal arthrogryposis multiplex congenita
Parent terms: is a arthrogryposis multiplex congenita; is a muscle tissue disease
Child terms with annotated genes: distal arthrogryposis type 11 (1); distal arthrogryposis type 12 (1); distal arthrogryposis type 10 (3); distal arthrogryposis type 5D (1); congenital contractural arachnodactyly (3); distal arthrogryposis type 1 (5); distal arthrogryposis type 7 (4); Freeman-Sheldon syndrome (1); distal arthrogryposis type 3 (1); distal arthrogryposis type 5 (1); Schaaf-Yang syndrome (2); X-linked spinal muscular atrophy 2 (2); Distal Arthrogryposis, with Impaired Proprioception and Touch (1); Distal Arthrogryposis Type 2 (4)
Evidence codes: IAGP association of genotype and phenotype; ISS sequence or structural similarity

Genes annotated directly (19):
- KCNK9 (potassium two pore domain channel subfamily K member 9): IAGP from ClinVar
- MYL11 (myosin light chain 11): IAGP from ClinVar
- TNNI2 (troponin I2, fast skeletal type): IAGP from ClinVar PMID:12592607; ISS from MouseDO
- PIEZO2 (piezo type mechanosensitive ion channel component 2): IAGP from ClinVar PMID:25741868
- MAGEL2 (MAGE family member L2): IAGP from ClinVar PMID:25473036
- RYR1 (ryanodine receptor 1): IAGP from ClinVar PMID:25741868
- ECEL1 (endothelin converting enzyme like 1): IAGP from ClinVar PMID:25741868; ISS from MouseDO
- ASH1L (ASH1 like histone lysine methyltransferase): IAGP from ClinVar PMID:25741868
- MYBPC1 (myosin binding protein C1): IAGP from ClinVar PMID:25741868
- NALCN (sodium leak channel, non-selective): IAGP from ClinVar PMID:25683120; IAGP from ClinVar PMID:25741868
- DYNC1H1 (dynein cytoplasmic 1 heavy chain 1): IAGP from ClinVar PMID:10862709
- MYH3 (myosin heavy chain 3): IAGP from ClinVar; IAGP from ClinVar PMID:25741868
- USP14 (ubiquitin specific peptidase 14): IAGP from ClinVar PMID:25741868
- CHAT (choline O-acetyltransferase): IAGP from ClinVar PMID:25741868
- FBN2 (fibrillin 2): ISS from MouseDO
- USH2A (usherin): IAGP from ClinVar PMID:10729113
- ASCC1 (activating signal cointegrator 1 complex subunit 1): IAGP from ClinVar PMID:25741868
- VIPAS39 (VPS33B interacting protein, apical-basolateral polarity regulator, spe-39 homolog): IAGP from ClinVar PMID:20190753
- MYH13 (myosin heavy chain 13): IAGP from ClinVar PMID:25741868

Further genes annotated to more specific terms (15):
ADAMTS15 CNTNAP1 CYFIP1 DEPDC5 FBN1 LOC126807501 LOC126862494 MET MYH8 MYHAS SNAPC4 TNNT3 TPM2 UBA1 ZC4H2
